GO term: RNA lariat debranching enzyme activity
Species: Schizosaccharomyces pombe
Database: Gene Ontology annotations
Description: Catalysis of the hydrolysis of branched RNA structures that contain vicinal 2'-5'- and 3'-5'-phosphodiester bonds at a branch point nucleotide.
Identifier: GO:0008419
Parent terms: is a RNA endonuclease activity producing 5'-phosphomonoesters, hydrolytic mechanism
Aspect: molecular function
Evidence codes: IBA biological aspect of ancestor; IEA electronic annotation; IGI genetic interaction

Genes annotated directly (1):
- dbr1 (RNA lariat debranching enzyme Dbr1): enables, IGI with SGD:S000001632 PMID:9001235; IBA; IEA
